LINC02298
Homo sapiens, Enrichr library lncHUB lncRNA Co-Expression

Set type: genes whose expression correlates most with the named gene across public RNA-seq samples
Resource: https://amp.pharm.mssm.edu/lnchub/

Genes (100):
- ADAP1 (ArfGAP with dual PH domains 1)
- ADAT3 (adenosine deaminase tRNA specific 3)
- ADCK5 (aarF domain containing kinase 5)
- ANO9 (anoctamin 9)
- APRT (adenine phosphoribosyltransferase)
- ASCL2 (achaete-scute family bHLH transcription factor 2)
- ATP5F1D (ATP synthase F1 subunit delta)
- ATP5MJ (ATP synthase membrane subunit j)
- BBLN (bublin coiled coil protein)
- BCL7C (BAF chromatin remodeling complex subunit BCL7C)
- BOLA2 (bolA family member 2)
- BOLA2-SMG1P6 (BOLA2-SMG1P6 readthrough)
- BOLA2B (bolA family member 2B)
- CCDC61 (coiled-coil domain containing 61)
- CHCHD5 (coiled-coil-helix-coiled-coil-helix domain containing 5)
- CIMIP2A (ciliary microtubule inner protein 2A)
- CLBA1 (clathrin binding box of aftiphilin containing 1)
- CLDN3 (claudin 3)
- COMTD1 (catechol-O-methyltransferase domain containing 1)
- COX19 (cytochrome c oxidase assembly factor COX19)
- COX5B (cytochrome c oxidase subunit 5B)
- CRB3 (crumbs cell polarity complex component 3)
- CTU1 (cytosolic thiouridylase subunit 1)
- DGAT1 (diacylglycerol O-acyltransferase 1)
- EIF6 (eukaryotic translation initiation factor 6)
- ELMO3 (engulfment and cell motility 3)
- ELOB (elongin B)
- FAU (FAU ubiquitin like and ribosomal protein S30 fusion)
- FBXL6 (F-box and leucine rich repeat protein 6)
- GPR35 (G protein-coupled receptor 35)
- JAG2 (jagged canonical Notch ligand 2)
- KRTCAP3 (keratinocyte associated protein 3)
- LSM7 (LSM7 homolog, U6 small nuclear RNA and mRNA degradation associated)
- MCRIP2 (MAPK regulated corepressor interacting protein 2)
- METTL26 (methyltransferase like 26)
- MRPL11 (mitochondrial ribosomal protein L11)
- MRPL23 (mitochondrial ribosomal protein L23)
- MRPL57 (mitochondrial ribosomal protein L57)
- MRPS34 (mitochondrial ribosomal protein S34)
- MZT2A (mitotic spindle organizing protein 2A)
- NICOL1 (NELL2 interacting cell ontogeny regulator 1)
- NOSIP (nitric oxide synthase interacting protein)
- NOXA1 (NADPH oxidase activator 1)
- NR2C2AP (nuclear receptor 2C2 associated protein)
- NT5C (5', 3'-nucleotidase, cytosolic)
- NTHL1 (nth like DNA glycosylase 1)
- NUDT14 (nudix hydrolase 14)
- NUDT22 (nudix hydrolase 22)
- OXLD1 (oxidoreductase like domain containing 1)
- PAM16 (presequence translocase associated motor 16)
- PGLS (6-phosphogluconolactonase)
- POLR1H (RNA polymerase I subunit H)
- PPP1R35 (protein phosphatase 1 regulatory subunit 35)
- PRDX5 (peroxiredoxin 5)
- PRELID1 (PRELI domain containing 1)
- PTGES2 (prostaglandin E synthase 2)
- RASSF7 (Ras association domain family member 7)
- ROMO1 (reactive oxygen species modulator 1)
- RPL10 (ribosomal protein L10)
- RPL13 (ribosomal protein L13)
- RPL18 (ribosomal protein L18)
- RPL18A (ribosomal protein L18a)
- RPL21 (ribosomal protein L21)
- RPL27A (ribosomal protein L27a)
- RPL28 (ribosomal protein L28)
- RPL29 (ribosomal protein L29)
- RPL35 (ribosomal protein L35)
- RPL36 (ribosomal protein L36)
- RPL36A (ribosomal protein L36a)
- RPL39 (ribosomal protein L39)
- RPLP1 (ribosomal protein lateral stalk subunit P1)
- RPP21 (ribonuclease P subunit p21)
- RPP25L (ribonuclease P/MRP subunit p25 like)
- RPS15 (ribosomal protein S15)
- RPS2 (ribosomal protein S2)
- RPS21 (ribosomal protein S21)
- RPS29 (ribosomal protein S29)
- RPS9 (ribosomal protein S9)
- RPUSD1 (RNA pseudouridine synthase domain containing 1)
- SCAND1 (SCAN domain containing 1)
- SHARPIN (SHANK associated RH domain interactor)
- SIRT6 (sirtuin 6)
- SIVA1 (SIVA1 apoptosis inducing factor)
- SLC39A4 (solute carrier family 39 member 4)
- TBL3 (transducin beta like 3)
- THOC6 (THO complex subunit 6)
- TMEM160 (transmembrane protein 160)
- TMEM265 (transmembrane protein 265)
- TMEM54 (transmembrane protein 54)
- TMUB1 (transmembrane and ubiquitin like domain containing 1)
- TPRN (taperin)
- TRAPPC5 (trafficking protein particle complex subunit 5)
- TRMT61A (tRNA methyltransferase 61A)
- UQCC3 (ubiquinol-cytochrome c reductase complex assembly factor 3)
- YDJC (YdjC chitooligosaccharide deacetylase homolog)
- ZDHHC12 (zDHHC palmitoyltransferase 12)
- ZNF511 (zinc finger protein 511)
- ZNF524 (zinc finger protein 524)
- ZNHIT2 (zinc finger HIT-type containing 2)
- ZP3 (zona pellucida glycoprotein 3)
